NFATC4 (nuclear factor of activated T cells 4)
Homo sapiens, ChEA3 tissue library, muscle

Content: genes co-expressed with the factor in samples of this tissue

Co-expressed genes (300):
NUMBL, MRGPRF, FGFR1, CACNB3, PCOLCE, IGFBP4, PLEKHO2, ADAM33, SSH3, RECK, EVA1B, TWSG1, CD81, PRSS12, EMILIN1, ATP8B2, CLIP3, MXRA8, MMP2, PRRT1, TMEM119, CBLN3, VAT1, GRN, C1S,
G6PD, SGSH, RARG, FOXF2, NR2F1, MAN2B1, TWIST2, TIMP2, NBL1, MAP3K12, GRK5, EPS8L2, BDKRB2, C14orf132, TBC1D2B, SNX33, ADM, MICALL2, TRIOBP, SPON2, STAT6, COL6A2, SOCS1, C1R, TCF21,
PLPP3, EML3, SLC2A10, HPS1, NAALADL1, ARAP1, CD248, CYBC1, LTBP4, OSR2, CLDN23, PODN, LRRN4CL, RP11-579D7.8, GPSM1, ANKRD53, NKX6-1, C1RL, PPM1M, QSOX1, CTSA, RAB3IL1, BASP1, TNFRSF1A, CDIPT,
CORO1B, PIANP, F2RL2, HGSNAT, S1PR2, LRP10, RHBDF1, ABCC1, OSBPL5, CTSK, LPAR1, NPM2, ABL1, MAPK7, GPNMB, MGAT4B, EFEMP2, CPT1C, ELANE, CNOT12, PGM5P4, EHD2, TMEM35A, IDUA, LAYN,
TMEM198B, GNL1, MTMR11, METRNL, PLXNB1, RAB34, NADK, PCED1A, TRAF7, CAMK2N1, MOXD1, CXCL12, MDGA1, SERPING1, C9orf50, B3GNT9, SCPEP1, TBX2, RAB13, ZFP36L2, JDP2, RP5-1024G6.9, GSDMD, NLGN2, ADGRA2,
MEIS3, MAPK3, MXD4, TSPAN4, CYGB, TRIP6, SLC67A1-AS, GJC2, TTC7A, MUC1, PLD2, SLC39A13, FOXF1, KCND1, SCAMP4, CALHM2, CDC42EP4, RETREG2, TPP1, PIP5K1C, ADH5, CNP, PCDHGA12, FOXQ1, EHBP1,
CAPN5, GJD3, TPST1, RNF24, ROR2, COL6A1, NAGLU, PIK3R2, ADAMTS8, MFAP4, GLMP, HDAC7, RPS6KA2, PDGFRB, SLC1A5, GPR108, CDC42EP2, CRTAP, MEIS3P1, PERP, SEMA3B, SHKBP1, IER5L, CDC42EP5, SCARA3,
SOD3, NFE2L2, MAN2B2, SHISA5, LGALS3, TSPAN5, NHLRC4, RP11-100G15.7, CDC25B, HS1BP3, CLSTN1, SNX9, IRX2-DT, FAM86GP, PTK7, PEPD, MROH6, PGLS, KANK2, ARSA, UNC119B, NPR2, LTBR, TMEM240, GOLPH3,
SORBS3, MYO1D, DAP, TSNAXIP1, LDOC1, CCDC102A, MARVELD1, RSPO1, MAPK10, FBLN5, HR, NTN1, PRRX2, PCDHGC3, SH3PXD2B, IFT140, CPA6, MGAT1, CREB3L1, PYCARD, TP53I11, TRIM46, AC234582.1, GDF10, CTTN,
BMP4, EPAS1, FCHSD1, FNDC11, STX5, PCDH18, SDF4, MBTPS1, CYBRD1, TFE3, HEXB, PAMR1, TRADD, RARRES1, ROM1, GPR137, ARMH1, SPG21, ADGRD1, HHIPL1, VASN, C6orf89, SHC3, MMP17, NUDT18,
LAMP1, GRINA, PCGF2, ZFYVE21, NCAM2, ZDHHC1, ARHGEF25, ORAI3, TKT, BAX, NRSN2, GNA12, NAB2, CYB5R3, PALM, MINK1, SLC35B2, RBCK1, CLCA2, CLDN11, MPZL1, FZD2, ST6GALNAC6, MVP, CARHSP1,
PTMS, RUSF1, GLIS2, PHETA2, RP11-18O15.1, IKBKG, LY6E, SMPD1, TRERF1, PTDSS1, FKBP8, AKAP12, ARHGEF5, FBLN2, P3H3, AMDHD2, OSR1, CNN2, FAM107B, SLC75A1, FEZ1, ERMAP, LLNLR-271C9.1, SGCE, WFS1
